PMC3534167 F2
Homo sapiens, Enrichr library PFOCR Pathways 2023

Study: PMC3534167
Set type: genes read from a pathway figure of a published paper
Resource: https://pfocr.wikipathways.org/

Genes (9):
NFKBIE, REL, JAK2, CYLD, TNFAIP3, CD40, BCL3, RELB, NFKBIA
